Relations of Homo sapiens ARL3 in curated interaction databases, through Pathway Commons

ARL3 interacts with ABHD10 (IntAct/DIP) [PMID 26455799]; ACTR2 (BioGRID) [PMID 35271311]; ACTR3 (BioGRID) [PMID 35271311]; AIFM1 (IntAct/DIP) [PMID 26455799]; AKAP1 (BioGRID) [PMID 34079125]; ALKBH2 (IntAct/BioGRID) [PMID 27173435]; APPL1 (BioGRID) [PMID 35271311]; ARF6 (BioGRID) [PMID 34079125]; ARL1 (BioGRID) [PMID 35271311]; ARL13B (BioGRID) [PMID 35844135]; ARL2 (IntAct/BioGRID) [PMID 27173435]; ARL2BP (IntAct/DIP/BioGRID/HPRD) [PMID 11303027, 26455799, 27173435, 32296183, 33961781]; ARPC1A (BioGRID) [PMID 35271311]; ARPC2 (BioGRID) [PMID 35271311]; ATIC (BioGRID) [PMID 35271311]; ATP5IF1 (BioGRID) [PMID 35831314]; BAIAP2 (BioGRID) [PMID 35271311]; BRD4 (BioGRID) [PMID 35987950]; BSND (IntAct) [PMID 18588884]; CAMK2A (IntAct/BioGRID) [PMID 27173435]; CFAP36 (IntAct/DIP/BioGRID) [PMID 26455799, 35844135]; CRABP2 (BioGRID) [PMID 35831314]; CSRP1 (BioGRID) [PMID 35831314]; CTDSP2 (BioGRID) [PMID 35844135]; DNAAF9 (IntAct/DIP/BioGRID) [PMID 26455799, 33961781].
ARL3 interacts with ESF1 (IntAct/BioGRID) [PMID 27173435]; FMNL2 (BioGRID) [PMID 35844135]; GOLGA4 (BioGRID/HPRD) [PMID 11303027]; GSR (BioGRID) [PMID 35831314]; HSPA1A (BioGRID) [PMID 32687490]; HSPA1B (BioGRID) [PMID 32687490]; HSPA7 (BioGRID) [PMID 32687490]; HSPA8 (BioGRID) [PMID 32687490]; IMPA2 (BioGRID) [PMID 35831314]; KRT1 (BioGRID) [PMID 35844135]; KRT10 (BioGRID) [PMID 35844135]; LAMP2 (BioGRID) [PMID 34079125]; LAMP3 (BioGRID) [PMID 34079125]; LAMTOR1 (BioGRID) [PMID 34079125]; LRIF1 (BioGRID/HPRD) [PMID 16169070]; M6PR (BioGRID) [PMID 35271311]; MAPT (IntAct) [PMID 35063084]; NAP1L4 (BioGRID) [PMID 35271311]; NCBP2AS2 (BioGRID) [PMID 35844135]; NPHP3 (IntAct/BioGRID) [PMID 27173435]; PCCA (BioGRID) [PMID 35844135]; PDE6D (IntAct/DIP/BioGRID/HPRD) [PMID 10518933, 16169070, 18588884, 26455799, 30257685, 32296183 and 2 more]; PEX5 (BioGRID) [PMID 35844135]; PLXND1 (BioGRID) [PMID 35844135]; PRNP (IntAct/BioGRID) [PMID 29791485].
ARL3 interacts with RAB2A (BioGRID) [PMID 34079125]; RBM12 (BioGRID) [PMID 35831314]; RIF1 (IntAct) [PMID 16169070]; RP1L1 (IntAct) [PMID 18588884]; RP2 (IntAct/BioGRID/HPRD) [PMID 11847227, 16472755, 18588884]; RPL23 (IntAct/DIP) [PMID 26455799]; RPS27A (DIP) [PMID 26455799]; S100A4 (BioGRID) [PMID 35831314]; SLC37A4 (BioGRID) [PMID 35271311]; SPRR2A (IntAct/BioGRID) [PMID 27173435]; SURF6 (BioGRID) [PMID 35844135]; SWSAP1 (IntAct) [PMID 31665741]; TBCD (IntAct) [PMID 18588884]; TBL1X (IntAct/BioGRID) [PMID 32296183]; TLE1 (IntAct/BioGRID/HPRD) [PMID 16169070]; TMEM263 (BioGRID) [PMID 35844135]; TP53 (IntAct/BioGRID/HPRD) [PMID 16169070]; TRAPPC13 (BioGRID) [PMID 35271311]; TRAPPC4 (BioGRID) [PMID 35271311]; TRAPPC8 (BioGRID) [PMID 35271311]; TRIM67 (BioGRID) [PMID 36215168]; TUBA1A (HPRD) [PMID 12417528]; TUBA1C (BioGRID) [PMID 35844135]; UBA52 (DIP) [PMID 26455799]; UBB (DIP) [PMID 26455799].
ARL3 interacts with UBC (IntAct/DIP) [PMID 26455799]; UBR1 (IntAct/BioGRID/HPRD) [PMID 16169070]; UNC119 (IntAct/DIP/BioGRID/HPRD) [PMID 11303027, 16169070, 18588884, 26186194, 26455799, 27173435 and 2 more]; UNC119B (IntAct/DIP/BioGRID) [PMID 26455799, 27173435, 33961781]; WRN (IntAct/BioGRID) [PMID 27173435]; YWHAB (IntAct/DIP/BioGRID) [PMID 26455799, 35271311]; YWHAE (BioGRID) [PMID 35271311]; YWHAG (IntAct/DIP/BioGRID) [PMID 26455799, 35271311]; YWHAH (IntAct/DIP/BioGRID) [PMID 26455799, 35271311]; YWHAQ (IntAct/DIP/BioGRID) [PMID 26455799, 35271311]; YWHAZ (IntAct/DIP/BioGRID) [PMID 26455799, 35271311]; ZRANB1 (BioGRID) [PMID 35944360].